PMC9528698-NIHMS1835045-supplement-Supp Table 57.Xlsx-Control TTN-Gene TTN
Homo sapiens, Enrichr library Rummagene kinases

Study: PMC9528698
Set type: gene sets mined from supplementary tables of open-access papers
Resource: https://rummagene.com/

Genes (93):
ABCB11, ACSM1, ACSM3, ADAMTS9, ADAMTSL3, ADH1A, ADH1B, ADH1C, AKR1C1, AKR1C2, AKR1C3, AKR1C4, ANGPTL4, ANGPTL7, APOD, ARHGAP6, BNC2, C1R, C3, C7, CACHD1, CCBE1, CCL2, CDH5, CFD,
CHRDL2, COL24A1, COL4A4, COL6A1, CYSLTR2, CYYR1, DCLK1, EBF1, EBF2, ELANE, EPHA6, EPHB4, ERI2, FBLN1, FGF10, G0S2, GNA14, GRXCR2, HS6ST2, IFITM2, IFITM3, IGF1, IGFBP4, INSRR, KAZN,
KSR2, LDB2, LDHA, LRP4, ME1, MGP, MGST1, MOXD1, MRC2, MT-ND1, NAV3, PCOLCE, PDE1A, PDGFRB, PID1, PIR, PKP4, PLA2G2A, PLA2G5, PLAU, PLCG2, PLCXD3, PTGFR, PTGIS, RARRES1,
RASGRF2, RNF144B, RNF152, SCARA5, SLC1A2, SLC9A9, SNED1, SNX12, SPP1, STX16, TBX18, TLL1, TNC, TNFAIP6, TSHZ2, UNC5C, VEGFD, VIT
